# error-prone translesion synthesis

Organism: Macaca mulatta
Source: Gene Ontology annotations
Aspect: biological process
Evidence codes: IBA biological aspect of ancestor; IEA electronic annotation

The conversion of DNA-damage induced single-stranded gaps into large molecular weight DNA after replication by using a specialized DNA polymerase or replication complex to insert a defined nucleotide across the lesion. This process does not remove the replication-blocking lesions and causes an increase in the endogenous mutation level. For example, in E. coli, a low fidelity DNA polymerase, pol V, copies lesions that block replication fork progress. This produces mutations specifically targeted to DNA template damage sites, but it can also produce mutations at undamaged sites.

Genes annotated directly (9):
- REV3L (REV3 like, DNA directed polymerase zeta catalytic subunit): involved in, IBA; IEA
- POLE2 (DNA polymerase epsilon 2, accessory subunit): involved in, IBA
- POLH (DNA polymerase eta): involved in, IEA; IBA
- PRIMPOL (primase and DNA directed polymerase): involved in, IEA
- MAD2L2 (mitotic arrest deficient 2 like 2): involved in, IEA
- REV1 (REV1 DNA directed polymerase): involved in, IEA; IBA
- POLK (DNA polymerase kappa): involved in, IBA; IEA
- POLQ (DNA polymerase theta): involved in, IEA
- POLD2 (DNA polymerase delta 2, accessory subunit): involved in, IEA; IBA

Identifier: GO:0042276
Synonyms: mutagenic PRR
Parent terms: is a translesion synthesis
